# AP1S1

Organism: Homo sapiens
Source: Harmonizome dataset Pathway Commons Protein-Protein Interactions
Set type: interacting protein
Association: protein-protein associations from low-throughput or high-throughput protein-protein interaction data
Measurement: association by data aggregation

adaptor-related protein complex 1, sigma 1 subunit. The protein encoded by this gene is part of the clathrin coat assembly complex which links clathrin to receptors in coated vesicles. These vesicles are involved in endocytosis and Golgi processing. This protein, as well as beta-prime-adaptin, gamma-adaptin, and the medium (mu) chain AP47, form the AP-1 assembly protein complex located at the Golgi vesicle. [provided by RefSeq, Jul 2008] (NCBI Entrez Gene Database, 1174)

Genes (481):
ABI1, ABR, ACAP2, ACSF2, ADRM1, AGK, ANAPC7, ANKFY1, ANXA6, ANXA9, AP1B1, AP1G1, AP1G2, AP1M1, AP1M2, AP1S2, AP2A1, AP2A2, AP2B1, AP2M1, AP3B1, AP3D1, AP3M1, AP3S1, APPL2,
ARAF, ARAP3, ARCN1, ARF6, ARFGEF1, ARFGEF2, ARFRP1, ARHGAP1, ARHGAP17, ARHGAP18, ARHGAP8, ARHGEF1, ARHGEF10L, ARHGEF2, ARHGEF26, ARL15, ARL2, ARL5A, ARL6IP1, ARL8B, ARMC6, ATG3, ATP6V0C, ATP6V1A, ATP6V1B2,
ATP6V1C2, ATP6V1D, ATP6V1E1, ATP6V1H, ATR, BAIAP2, BCAP31, BIN1, BLOC1S1, BLOC1S2, BLOC1S4, BNIP1, CAB39, CALM1, CALR, CASK, CDC23, CDC42, CDC42BPB, CDC42BPG, CDC42SE2, CDIPT, CDK1, CDK11A, CDK5,
CHEK1, CHMP6, CHP1, CIB1, CISD2, CKAP5, CLASP2, CLCN7, CLN5, CLPB, CLTA, CLTC, COG3, COG4, COG5, COPB1, COPB2, COPE, COPZ1, CPLX1, CSNK1D, CSNK2A2, CTSA, CUX1, DCTN2,
DGKQ, DIAPH1, DNAJC6, DNM1L, DOCK1, DOCK5, DOP1B, DTNBP1, DUSP3, DYNC1I2, DYNC1LI1, DYNC1LI2, DYNLL1, DYNLRB1, EBLN2, ECSIT, EGFR, EHD1, EHD4, ELMO3, EPB41L2, EPB41L5, EPHB2, ERBB3, ERBIN,
ERGIC1, ERGIC2, ERLIN2, EXOC1, EXOC2, EXOC3, EXOC4, EXOC5, EXOC6, EXOC7, EXOC8, EXPH5, FERMT1, FGD3, FGD4, FIG4, FLII, FNBP1L, GADD45GIP1, GALC, GAPVD1, GBA1, GBF1, GDI2, GM2A,
GNA11, GNAQ, GOLGA7, GOLIM4, GOLPH3, GOLPH3L, GOLT1B, GOPC, GOSR1, GOSR2, GPRC5A, GRTP1, GSK3B, GTPBP1, HAUS1, HAUS3, HAX1, HGS, HIP1, HIP1R, HLA-B, HOOK1, HOOK2, HSPA8, HTT,
IKBKE, ILK, IRF9, IST1, ITPK1, JAK1, KHDRBS1, KIF11, KIF5B, KLC1, KLC2, KLC4, KNTC1, LAMP1, LAMP2, LAMTOR3, LANCL1, LEMD3, LIN7C, LRBA, LSG1, LYN, MAD2L1, MAP1S, MAP2K2,
MAP2K3, MAP2K4, MAPK1, MAPK13, MAPK14, MAPK3, MAPK8, MAPKAPK2, MCM2, MOB1B, MON2, MOSPD2, MTOR, MVB12A, MVP, MYO6, MYOF, NAAA, NAGLU, NAPA, NAPG, NCAPG, NCSTN, NEDD1, NEK6,
NEK9, NEU1, NF1, NF2, NIBAN2, NKIRAS2, NRAS, NRF1, NSF, NUDC, OSBP, OSBPL11, OSBPL3, OSBPL8, OXSR1, PACSIN2, PCTP, PCYOX1, PDCD4, PDS5A, PDS5B, PDZD8, PGAM5, PHLDA2, PHLDA3,
PICK1, PIK3R1, PIK3R4, PITPNA, PITPNM1, PLA2G4A, PLEK2, PLEKHA1, PLEKHF2, PLIN3, PMF1, PPM1B, PPP1CA, PPP2R1B, PPP2R2A, PPT1, PRKAA1, PRKAB1, PRKAG1, PRKAR2A, PRKDC, PSAP, PSEN1, PTK2, PTK2B,
PTP4A1, PTPN1, PTPN6, PTPN9, RAB10, RAB13, RAB18, RAB1A, RAB1B, RAB20, RAB21, RAB25, RAB2A, RAB35, RAB3GAP2, RAB43, RAB5A, RAB5B, RAB7A, RAB8A, RAB9A, RABL2A, RAC1, RALA, RALB,
RANBP1, RANGAP1, RAP1A, RAP1GDS1, RAP2B, RB1, RBX1, REPS1, RHEB, RHOA, RHOF, RHOG, RHOT1, RHOT2, RIC8A, RIN1, RINT1, RMND1, ROCK1, RPS6KA1, RPS6KA3, RPS6KA4, RPS6KA5, RRAS, RRAS2,
RSU1, RUFY1, SACM1L, SCAMP1, SCAMP2, SCAMP3, SCAMP4, SCARB2, SCFD2, SCYL1, SDF4, SEC22B, SEC31A, SEC61A1, SEC61B, SEC61G, SEL1L, SELENBP1, SEPTIN10, SEPTIN11, SEPTIN2, SEPTIN7, SEPTIN8, SEPTIN9, SFT2D2,
SGK3, SH2D3A, SH3BP1, SH3GL2, SH3GLB1, SH3GLB2, SHD, SIGMAR1, SKP1, SLC16A1, SLC30A9, SMAD2, SMAD4, SMC1A, SMC3, SMC4, SNAP23, SNAP29, SNAPIN, SNF8, SNTB2, SNX1, SNX12, SNX13, SNX14,
SNX15, SNX17, SNX2, SNX27, SNX3, SNX4, SNX5, SNX6, SNX7, SNX8, SNX9, SPC25, STAM, STARD7, STAT1, STAT3, STAT5A, STAT5B, STAT6, STEAP3, STK38, STK39, STOML2, STX12, STX17,
STX18, STX3, STX4, STX5, STX7, STXBP2, STXBP3, SYK, SYNJ2BP, TAGLN2, TAOK1, TAOK3, TAP1, TAP2, TBC1D1, TBC1D10B, TBC1D15, TBC1D17, TBC1D4, TBC1D9B, TELO2, TGFBRAP1, TJP2, TLN1, TM9SF1,
TMED1, TNFAIP8, TNK1, TRAPPC3, TRAPPC4, TRAPPC5, TRIM28, TSC1, TSG101, TTC19, TTI1, TUBGCP2, TXLNA, UBC, UNC93B1, URGCP, USE1, USO1, USP9X, VAC14, VAMP3, VAPA, VAPB, VASP, VPS11,
VPS16, VPS18, VPS25, VPS26A, VPS28, VPS29, VPS33A, VPS33B, VPS35, VPS36, VPS37B, VPS39, VPS45, VPS51, VPS52, VRK1, VTA1, WASH2P, WASHC4, WASHC5, WDFY1, WDFY3, WLS, XPO4, XPO7,
XPOT, YIF1A, YKT6, ZFPL1, ZW10, ZWILCH

Link: http://www.ncbi.nlm.nih.gov/gene/1174
